# DPY19L3

Organism: Homo sapiens
Source: Harmonizome dataset Pathway Commons Protein-Protein Interactions
Set type: interacting protein
Association: protein-protein associations from low-throughput or high-throughput protein-protein interaction data
Measurement: association by data aggregation

dpy-19-like 3 (C. elegans).  (NCBI Entrez Gene Database, 147991)

Genes (26):
NEDD4L, ACBD5, DPY19L1, RBBP7, ANKHD1, GOLPH3, MOGS, ABCB10, DCAF1, MTCH2, DYNC1LI1, DYNC1H1, DYNC1I2, NDUFS8, DCAF11, CEP170, HAT1, DDA1, ABCD3, AGPS, COMT, TMEM160, MATR3, CCDC47, TMEM11,
DDB1

Link: http://www.ncbi.nlm.nih.gov/gene/147991
